Relations of Homo sapiens GPR63 in MSigDB transcription factor motif sets, through Pathway Commons

GPR63 has its expression controlled by FOXF2; FOXO1; FOXO4.